Organism: Homo sapiens
Source: DSigDB
Evidence: kinase inhibitor profiling, Roche panel

Targets (2):
- CLK2 (CDC like kinase 2): Ki 12.5893 nM
- SLK (STE20 like kinase): Ki 12.5893 nM

Compound: Kinome_1020
